Organism: Homo sapiens
Source: Probes & Drugs

Targets (10):
- PPO3: biochemical pActivity 4.71
- PPO2: biochemical pActivity 4.77
- DAO (D-amino acid oxidase): biochemical pActivity 4.68; cellular pActivity 5.7
- YOR29-13: biochemical pActivity 4.72
- TYR (tyrosinase): inhibitor; biochemical pActivity 4.64; cellular pActivity 4.13
- BLOC1S6 (biogenesis of lysosomal organelles complex 1 subunit 6): cellular pActivity 4.9
- MCAM (melanoma cell adhesion molecule): biochemical pActivity 4.7
- KDM4E (lysine demethylase 4E): biochemical pActivity 4.6
- PPO4: biochemical pActivity 4.71
- PPO1: biochemical pActivity 4.71

Compound: KOJIC ACID
